# BS-194

Organism: Homo sapiens
Source: DGIdb

Targets (6):
- CDK1 (cyclin dependent kinase 1): inhibitor; GuideToPharmacology
- CDK2 (cyclin dependent kinase 2): inhibitor; GuideToPharmacology
- CDK5 (cyclin dependent kinase 5): inhibitor; GuideToPharmacology
- CDK7 (cyclin dependent kinase 7): inhibitor; GuideToPharmacology
- CDK9 (cyclin dependent kinase 9): inhibitor; GuideToPharmacology
- MAPK15 (mitogen-activated protein kinase 15): inhibitor; GuideToPharmacology
